Curated gene-disease associations, DisGeNET
Organism: Homo sapiens
Each line gives the genes, then the name.

GDF1, YES1, CFC1 -> Double Outlet Right Ventricle, Subaortic VSD
GDF1, YES1, CFC1 -> Double Outlet Right Ventricle, Subpulmonary VSD
SGMS2 -> Doughnut Lesions of Skull, Familial
BCL11A, FOXP2 -> Dressing Apraxia
TAC1 -> Drooling
CYP2C19 -> Drug Metabolism, Poor, CYP2C19-Related
CYP2D6 -> Drug Metabolism, Poor, CYP2D6-Related
AGT, AVP -> Drug Overdose
DNM1L -> Drug Resistant Epilepsy
CDK1, COMT, DBH -> Drug-induced paranoid state
EFEMP1, CFH, CFI -> Drusen, Radial, Autosomal Dominant
TGM1, TGFB1 -> Dry Eye Syndromes
CHN1, MAFB, SALL4 -> Duane Retraction Syndrome, Type 2
SALL4, CHN1, MAFB -> Duane Retraction Syndrome, Type 3
LIG4, NSUN2 -> Dubowitz syndrome
DMD -> Duchenne or Becker muscular dystrophy
NF2 -> Ductal Breast Carcinoma
UBE3A -> Duplication 15q11-q13 Syndrome
G6PC3 -> Dursun Syndrome
CCDC8 -> Dwarfism tall vertebrae
DYM -> Dyggve-Melchior-Clausen syndrome
TTPA, NIPBL, SRRM4 -> Dysacusis
NPC1, PDE8B -> Dysarthria
NPC1, PDE8B -> Dysarthria, Flaccid
NPC1, PDE8B -> Dysarthria, Guttural
NPC1, PDE8B -> Dysarthria, Mixed
NPC1, PDE8B -> Dysarthria, Scanning
NPC1, PDE8B -> Dysarthria, Spastic
CHRNA3, TPSAB1, P4HTM -> Dysautonomia
ELP1, SPTLC2, SPTLC1 -> Dysautonomia, Familial
SASH1 -> Dyschromatosis Universalis Hereditaria 1
ABCB6 -> Dyschromatosis universalis
SETBP1 -> Dysembryoplastic neuroepithelial tumor
GATA1 -> Dyserythropoietic Anemia with Thrombocytopenia
PMP22, INS -> Dysesthesia
FGA, FGB, FGG -> Dysfibrinogenemia, Congenital
IGKC -> Dysgammaglobulinemia
GRIN2A, TTPA, MFSD2A -> Dysglossia
PRRX1, OTX2, GNAI3 -> Dysgnathia complex
NOP10, NHP2 -> Dyskeratosis Congenita, Autosomal Recessive
